Compound: Kinome_337
Species: Homo sapiens
Database: DSigDB
Evidence: kinase inhibitor profiling, Roche panel

Targets (2):
- CDC7 (cell division cycle 7): Ki 1.99526 nM
- ROCK2 (Rho associated coiled-coil containing protein kinase 2): Ki 5.01187 nM
